Disease: developmental and epileptic encephalopathy 57
Species: Mus musculus
Database: Alliance of Genome Resources disease annotations
Description: A developmental and epileptic encephalopathy characterized by onset in the first days or months of life of refractory multifocal seizures, global developmental delay with hypotonia, variably impaired intellectual development, and poor or absent language that has material basis in heterozygous mutation in the KCNT2 gene on chromosome 1q31.
Identifier: DOID:0080284
Synonyms: DEE57; early infantile epileptic encephalopathy 57; EIEE57; KCNT2-RELATED DISORDER
Parent terms: is a early infantile epileptic encephalopathy; is a autosomal dominant disease; is a developmental and epileptic encephalopathy
Evidence codes: IEA electronic annotation

Associated genes (1):
- Kcnt2 (potassium channel, subfamily T, member 2): implicated via orthology, IEA based on KCNT2 (Hsa)
